Organism: Schizosaccharomyces pombe
Source: PomBase single-locus phenotype annotations

Genes whose perturbation gives this phenotype (2):
- tra2 (phosphatidylinositol kinase-like protein Tra2): tra2-CKO (wild_type, Knockdown, Co-immunoprecipitation experiment) PMID:31748520
- tti2 (protein Tti2): tti2+ (wild_type, Knockdown, Co-immunoprecipitation experiment) PMID:31748520

Phenotype: decreased protein level in NuA4 complex
A cell phenotype observed in the vegetative growth phase of the life cycle in which the amount of a protein measured in the NuA4 complex is lower than normal.
Identifier: FYPO:0008121
Parent terms: is a abnormal protein complex composition
